Amburana cearensis: curated Gene Ontology annotations
Source: UniProt-GOA
Evidence codes: IDA direct assay

serine-type endopeptidase inhibitor activity (molecular function, GO:0004867)
- P83283 (Bowman-birk type proteinase inhibitor 2): enables, IDA PMID:9165081
